Relations of Homo sapiens LRRC2 in curated interaction databases, through Pathway Commons

LRRC2 interacts with CETN2 (IntAct/BioGRID) [PMID 26638075]; SUGT1 (IntAct) [PMID 25036637]; TP53RK (IntAct/BioGRID) [PMID 23414517].